follicle-stimulating hormone complex (GO:0016914)
Homo sapiens, miEAA, GO Annotations indirect mature

microRNAs (8):
hsa-miR-501-5p, hsa-miR-500a-5p, hsa-miR-335-5p, hsa-miR-3671, hsa-miR-616-3p, hsa-miR-607, hsa-miR-4762-5p, hsa-miR-3121-5p
